NBPF9 (Homo sapiens): relations recorded in curated interaction databases

NBPF9 interacts with NEK4 (BioGRID) [PMID 25798074]; UBC (BioGRID) [PMID 23314748].